# M2 macrophage, Lung, Undefined

Organism: Mus musculus
Source: CellMarker 2.0
Tissue: Lung
Condition: Undefined

Marker genes (2):
- Adgre1 (adhesion G protein-coupled receptor E1): reported as F4/80; experiment (PMID 33654093)
- Itgam (integrin alpha M): experiment (PMID 33654093)

Cell Ontology: CL:0000890
Papers: RNA m6A methylation orchestrates cancer growth and metastasis via macrophage reprogramming. Nature communications 2021 (PMID 33654093)
